myofibrillar myopathy 10
Homo sapiens, Rat Genome Database disease ontology annotations

A myofibrillar myopathy characterized by onset of muscle pain, cramping, and exercise fatigue in the first or second decades of life that has material basis in homozygous or compound heterozygous mutation in the SVIL gene on chromosome 10p11.23.

Identifier: DOID:0112108
Synonyms: MFM10; SVIL-RELATED CONDITION
Parent terms: is a autosomal recessive disease; is a myofibrillar myopathy
Evidence codes: IAGP association of genotype and phenotype

Genes annotated directly (1):
- SVIL (supervillin): IAGP from ClinVar; IAGP from OMIM; IAGP from ClinVar PMID:25741868; 1 more
